Organism: Homo sapiens
Source: ChEA3 tissue library, innate immunity
Content: genes co-expressed with the factor in samples of this tissue

Co-expressed genes (300):
MZT2B, NENF, MAP2K2, EVA1B, TMUB1, CYBA, MBD3, CTD-2192J16.22, FAAP20, ZNF579, TFPT, MCRIP2, GADD45GIP1, CTU1, TPGS1, RNASEK-C17orf49, AURKAIP1, MRPL41, EDF1, DPP7, FAM50A, HRAS, XAB2, RP11-435I10.4, WASH3P,
RP4-583P15.15, SNF8, RP11-710M11.1, CDC34, POLR2L, ARFGAP1, GFER, TMEM79, MRPL23, MCRIP1, STUB1, FBXL15, BCL7C, LAGE3, STARD10, BRMS1, IFI27L2, CFAP410, JOSD2, AP003419.11, DNLZ, NDUFA11, SIRT6, PPP4C, SDHAF2,
ATOX1, NICOL1, CCDC61, NDUFB11, TMEM265, ZNF205, MRPL54, CISD3, RP13-512J5.1, DAPK3, MRPL28, AP2S1, TUSC2, HOMER3, SLC66A2, GS1-393G12.13, CPTP, SCX, RBM42, MSRB2, ZGLP1, CFD, RPL3P4, NDUFS6, FO538757.1,
VPS18, ARL6IP4, ZNF428, TSSC4, MMP24OS, INAFM1, MMACHC, ANKDD1A, ZNF784, ASPSCR1, UBXN11, CENPB, UBE2J2, PTDSS2, CEMP1, RFNG, DNASE1L2, B3GAT3, MPDU1, EMP3, NDUFA13, CCDC124, SURF1, ELOB, PHKG1,
TEN1-CDK3, CHCHD10, GPATCH3, ELMO3, CTC-260F20.3, NUDT14, WASH6P, BLOC1S1, PQBP1, DUSP23, C1orf50, CLTB, FKBP2, UBA52, AP5Z1, C1QA, PPAN, BBLN, LENG9, C11orf68, BGLAP, E4F1, CHMP6, RP11-315D16.2, RFXANK,
NSUN5P2, CCNQ, SCAND1, NFKBIL1, CCDC152, ORAI1, SERTAD1, PMFBP1, SLC5A2, SERF2, DGAT1, WASHC1, CLEC3B, SWI5, SERPINB6, RPS9, RP11-81A22.5, BAX, TMEM200B, EGLN2, ATG4D, RHBDD3, COX6B1, HDAC11, SCAF1,
TMEM203, LENG1, ENKD1, SAT2, CLEC11A, PHPT1, S100A4, BAD, SAMD11, ZNF358, COPS9, TRAPPC1, PET100, MRPL27, RP11-178C3.1, MRPL20, RP9P, RILP, ZNF580, RENBP, POLR2J, SLX9, EIF4EBP3, LAMTOR4, LMAN2,
EEF1D, GNB2, ATP5F1D, SPATA2L, SELENOO, LTC4S, EMC10, CCM2, ROMO1, SGTA, LAMTOR2, NME3, CST3, FXYD5, BRI3, CIAO2B, ATP5ME, GSTO1, ATP5F1E, SNX22, SSNA1, NANOS3, FUOM, TMEM219, FASTK,
FOXH1, SLC2A8, COMTD1, TMEM259, DDRGK1, NOXA1, TMEM160, MOB2, METRNL, RASA4B, NPFF, RPLP2, SF3B5, TPRA1, CD2BP2, RALY, ZNF524, NOSIP, TRMU, DPM3, S100A6, DOHH, SLC66A1, ANAPC2, H2AJ,
NKX6-2, ABHD17A, CCDC12, EXOSC4, A1BG, ALYREF, GTF2IRD1P1, ZNF593, RP11-134F2.8, CNTD1, PIGQ, LMF2, ZNF787, SURF2, SART1, VKORC1, HCST, CHMP2A, RP9, MICOS13, PSMC1, AC110615.1, MVD, TRAPPC2L, VAMP8,
RP11-434D12.1, TYMP, CST6, CCDC137, CAPNS1, GMPPA, SEM1, B3GALT6, HSD17B14, TREX2, FBXW4, AMDHD2, SDSL, ADAT3, AKAP8L, VEGFB, MYL5, IGFLR1, PPP6R2, TCF25, EML3, TEN1, ADRM1, COX4I1, PARVB,
CCDC85B, TIMM13, YIPF2, MGMT, ILKAP, ZFAND2B, DHRS4L2, SHARPIN, C1QTNF12, THAP3, GNPTG, UBE2M, B4GALT7, RABL6, COMMD4, CHMP1A, NDUFB7, CLTA, NPC2, TECRP1, RHOT2, SPNS1, SPSB2, OR2AT1P, MRNIP

Transcription factor: ZFPM1 (zinc finger protein, FOG family member 1)
